Organism: Homo sapiens
Source: ChEA3 tissue library, other lower GI
Content: genes co-expressed with the factor in samples of this tissue

Co-expressed genes (300):
CASP8AP2, FAM91A1, HAPSTR1, ZNF518A, LRRC8B, STAT4, GPR65, SCAMP1, PARG, CTD-2083E4.5, ANKRD18DP, PARGP1, SEPTIN14P19, ZNF550, LINC03124, YTHDF3, AC007875.2, RRN3P2, BMS1P1, MRPS31P4, OR2C3, SLC30A5, MGAT2, RP11-206L10.8, RP11-1305N21.3,
GNRHR, RP11-495P10.10, SMG1P6, ZNF101P2, SUGT1P1, C3orf38, RP11-295P9.13, SEC22B, WEE2, CTC-459F4.6, FAM91A3P, PPP1R2, RP11-611O2.3, LRRC37A6P, RP11-496H1.1, AC092835.2, TAS2R12P, ZNF831, CEP164P1, RP11-815J4.6, RP11-848G14.2, MRPS31P5, AC009120.3, ZNF761, GXYLT1P4,
AC007326.1, RP11-497H16.7, MAL2, BEND3P1, RP11-146B14.1, RPL23AP81, BMS1P2, PLGLB2, CD96, AC098826.5, RP1-152L7.5, RP11-553K23.2, MYOT, FAM90A2P, VDAC1P8, RP4-777O23.3, GPN1, ZNF512, SP140, OVOS2P, TPTE2, RPSAP41, CTD-2116N17.1, CALHM6, LDHAL6B,
RP5-1173I20.1, BX004987.1, SMURF2P1, PRIM2, RP11-50E11.2, RP11-453E17.3, CERS6, AC068279.3, CC2D2B, ZP3RP, FUT4, EAF1, RP11-15B24.5, NBPF1, ENPP7P8, BP-2189O9.2, CD101, TSLP, CTD-2649C14.1, ANKRD18CP, RPL30P2, RP11-266K4.1, CDH9, SMAD1, CR848007.2,
RP11-504P24.3, DONSON, CTD-2313N18.7, NT5C1B, ZNF705EP, RP11-43F13.1, KRT17P4, LRRC7, RP11-1396O13.1, SMIM35, RP11-27I1.4, UBE2L4, SMURF2, ALG1L2, CD99P1, SUGT1P3, RNY4P13, CTC-527H23.1, ULK4P2, AC010547.9, RP11-128B16.5, AC007283.4, RP11-55J15.2, KCNJ10, IL2RA,
CASP1P2, CD38, RP11-726G1.1, DEFB109D, RP11-369J21.13, RPL23AP30, MYO1H, STK4, RP11-702H23.2, DCP1A, AC144568.4, CSNK1G1, COCH, MCTP2, DEFB109A, AC016582.2, TCAF2P1, ALG10, RP11-262H14.11, OOSP1, LRRC37A15P, RP11-303G3.6, METTL21EP, RBBP4P2, CCDC150P1,
CDRT15, NDUFV2P1, C1QTNF9, AP1B1P1, NPM1P26, OBI1, NFATC3, RP11-83J16.3, IMPA1P1, ENPP7P4, RP11-756A22.7, ESRRAP2, KRT18P31, RP11-23J9.7, RP11-550I24.3, PRSS51, FAM184B, GLYATL1P1, UBE2Q2P6, HNRNPA1P17, KIZ, PGBD4P3, CCDC196, HCG27, AP002884.2,
TEX12, CHRNB2, CTD-2547E10.6, NR2E3, NLRP3P1, OR5BK1P, FMO2, UOX, CTC-250P20.2, RP11-119D9.4, RPL23AP17, GPR61, OR2A1, RP11-275F13.3, MRPS6P2, PKD1L3, RP11-481A20.10, DIP2C-AS1, DEFB109B, AC002429.5, RP11-236F9.2, RP11-382B18.5, H3C1, KDM4E, RP11-403I13.4,
RBBP4P1, SPTLC1P1, ACSM4, BMS1P3, UHRF2P1, HMGN2P28, RPS21P4, CRHBP, RP11-100G15.12, UBE2L2, SNX18P26, TRGV7, RP11-576N17.3, ACKR5, BP-2171C21.2, RP11-345F18.1, RTL1, PARP4P3, OR2A42, RIOX1, RPL23AP18, FAM238A, RP11-885B4.2, SIGLEC6, MRPL35P2,
CCDC179, FAR2P4, RP11-456N14.6, RP3-511B24.5, PHB1P12, BTG1P1, RP11-84A14.6, OR52H2P, ATXN3L, MKRN3, AC130709.1, SEC16B, NBPF5P, AF011889.5, RP11-403I13.9, TMEM71, PRPF18, BMS1P7, RPL23AP1, RP11-433C9.3, ENPP7P2, RP11-481L19.2, RP11-64D22.5, GOLGA8M, RP5-937E21.8,
AC025263.3, PDZK1P1, TRGV1, AKR1C8, LRRC77P, UCHL3, RP5-1059H15.1, LINC00431, CTD-2285G11.1, OR5BT1P, API5P2, HSD3B1, RFPL3S, ANTXRLP1, TRGV3, RP11-481L19.3, AC096579.13, KRT18P63, TRGV4, RP11-23J9.6, ZBTB32, XX-FW81066F1.2, GPR79P, TMEM247, SLC25A24P1,
RP11-15B24.3, RP11-144C15.1, RP11-586K12.13, HMGN2P20, CTXN2, RP11-69H7.2, PHB1P8, RP11-215A19.2, AC007228.8, CH17-478G19.2, IL36RN, RP11-440I14.4, PTPRQ, PXT1, USP3, HNRNPA1P62, VENTXP6, PPP1R2P1, PCBP2P1, XX-CR54.1, MOXD2P, ST3GAL1P1, DUXAP9, RP11-755J8.1, GS1-600G8.4

Transcription factor: ZNF267 (zinc finger protein 267)
